# MP:0002792 abnormal retinal vasculature morphology

Organism: Mus musculus
Source: Enrichr library MGI Mammalian Phenotype 2017
Set type: genes associated with a phenotype

Genes (76):
- Adsl (adenylosuccinate lyase)
- Angpt2 (angiopoietin 2)
- Aoc1 (amine oxidase, copper-containing 1)
- Arhgap33 (Rho GTPase activating protein 33)
- Arhgef15 (Rho guanine nucleotide exchange factor 15)
- Atoh7 (atonal bHLH transcription factor 7)
- Bbs4 (Bardet-Biedl syndrome 4)
- Bcl2 (B cell leukemia/lymphoma 2)
- Cant1 (calcium activated nucleotidase 1)
- Cbs (cystathionine beta-synthase)
- Ccdc88a (coiled coil domain containing 88A)
- Cd320 (CD320 antigen)
- Clic4 (chloride intracellular channel 4)
- Col18a1 (collagen, type XVIII, alpha 1)
- Col4a1 (collagen, type IV, alpha 1)
- Cts6 (cathepsin 6)
- Dcbld2 (discoidin, CUB and LCCL domain containing 2)
- Ddit4 (DNA-damage-inducible transcript 4)
- Dhx40 (DEAH-box helicase 40)
- Rho (rhodopsin)
- Egfl7 (EGF-like domain 7)
- Ephx2 (epoxide hydrolase 2, cytoplasmic)
- Etfdh (electron transferring flavoprotein, dehydrogenase)
- Fgf9 (fibroblast growth factor 9)
- Fzd4 (frizzled class receptor 4)
- Gdf2 (growth differentiation factor 2)
- Gnat2 (G protein subunit alpha transducin 2)
- Gsr (glutathione reductase)
- Icam1 (intercellular adhesion molecule 1)
- Il18 (interleukin 18)
- INS
- Itgb2 (integrin beta 2)
- Elk3 (ETS transcription factor ELK3)
- Lama1 (laminin, alpha 1)
- Large1 (LARGE xylosyl- and glucuronyltransferase 1)
- Lef1 (lymphoid enhancer binding factor 1)
- Lep (leptin)
- Lfng (LFNG O-fucosylpeptide 3-beta-N-acetylglucosaminyltransferase)
- Lif (leukemia inhibitory factor)
- Lpcat1 (lysophosphatidylcholine acyltransferase 1)
- Lrp5 (low density lipoprotein receptor-related protein 5)
- Mapt (microtubule-associated protein tau)
- Mertk (MER proto-oncogene tyrosine kinase)
- Mir126a (microRNA 126a)
- Ndp (Norrie disease (pseudoglioma) (human))
- Notch4 (notch 4)
- Nr2e1 (nuclear receptor subfamily 2, group E, member 1)
- Nrarp (Notch-regulated ankyrin repeat protein)
- Nrp1 (neuropilin 1)
- Ntn4 (netrin 4)
- Pax2 (paired box 2)
- Pde6b (phosphodiesterase 6B, cGMP, rod receptor, beta polypeptide)
- Pdgfb (platelet derived growth factor subunit B)
- Pdgfrb (platelet derived growth factor receptor, beta polypeptide)
- Per2 (period circadian clock 2)
- Pik3ca (phosphatidylinositol-4,5-bisphosphate 3-kinase catalytic subunit alpha)
- Pparg (peroxisome proliferator activated receptor gamma)
- Prkab1 (protein kinase, AMP-activated, beta 1 non-catalytic subunit)
- Prom1 (prominin 1)
- Prph2 (peripherin 2)
- Rhob (ras homolog family member B)
- Rhoj (ras homolog family member J)
- Rp1 (retinitis pigmentosa 1 (human))
- Rpgr (retinitis pigmentosa GTPase regulator)
- Rras2 (RAS oncogene related 2)
- Sema3e (sema domain, immunoglobulin domain (Ig), short basic domain, secreted, (semaphorin) 3E)
- Serpinf1 (serine (or cysteine) peptidase inhibitor, clade F, member 1)
- Slc4a3 (solute carrier family 4 (anion exchanger), member 3)
- Smoc1 (SPARC related modular calcium binding 1)
- Trp53 (transformation related protein 53)
- Tspan12 (tetraspanin 12)
- Tulp1 (TUB like protein 1)
- Uchl3 (ubiquitin carboxyl-terminal esterase L3 (ubiquitin thiolesterase))
- Vegfa (vascular endothelial growth factor A)
- Vldlr (very low density lipoprotein receptor)
- Wsb2 (WD repeat and SOCS box-containing 2)
